Set: peptide-lysine-N-acetyltransferase activity (GO:0061733)
Species: Caenorhabditis elegans
Database: WormEnrichr library GO Molecular Function 2018
Set type: genes annotated to a Gene Ontology molecular function

Genes (17):
- ada-2 (SANT domain-containing protein)
- atat-2 (Alpha-tubulin N-acetyltransferase 2)
- cbp-1 (Protein cbp-1)
- dpff-1 (Zinc finger protein dpff-1)
- elpc-4 (Elongator complex protein 4)
- epc-1 (Enhancer of polycomb-like protein)
- F30F8.10 (N-alpha-acetyltransferase 60;histone acetyltransferase)
- lsy-12 (Histone acetyltransferase lsy-12)
- mec-17 (Alpha-tubulin N-acetyltransferase 1;N-acetyltransferase domain-containing protein)
- mys-1 (Histone acetyltransferase Tip60 homolog)
- mys-2 (Histone acetyltransferase)
- mys-4 (Histone acetyltransferase)
- phf-10 (PHD finger protein 10;PHD-type domain-containing protein)
- sumv-2 (Protein sumv-2)
- taf-1 (Bromo domain-containing protein;Transcription initiation factor TFIID subunit 1)
- taf-12 (Transcription initiation factor TFIID subunit 12)
- taf-9 (Transcription initiation factor TFIID subunit 9)
